Organism: Homo sapiens
Source: Enrichr library PFOCR Pathways 2023
Set type: genes read from a pathway figure of a published paper
Resource: https://pfocr.wikipathways.org/

Genes (10):
MMP7, EGFR, MYC, DPAGT1, CIP2A, AXIN2, GSK3B, MET, EGF, CCND1

Set: PMC7140616 F2
Study: PMC7140616
